microRNA set: positive regulation of neutrophil degranulation (GO:0043315)
Species: Mus musculus
Database: miEAA, GO Annotations indirect mature

microRNAs (5):
- mmu-miR-207
- mmu-miR-342-3p
- mmu-miR-343
- mmu-miR-3473c
- mmu-miR-377-3p
